oligosaccharide binding
Danio rerio, Gene Ontology annotations

Binding to an oligosaccharide, a molecule with between two and (about) 20 monosaccharide residues connected by glycosidic linkages.

Identifier: GO:0070492
Parent terms: is a carbohydrate binding
Child terms with annotated genes: disaccharide binding (2)
Aspect: molecular function
Evidence codes: IBA biological aspect of ancestor; IDA direct assay; ISS sequence or structural similarity

Genes annotated directly (4):
- colec11 (collectin subfamily member 11): enables, ISS
- hs6st3b (heparan sulfate 6-O-sulfotransferase 3b): enables, IDA PMID:28103688
- chid1 (chitinase domain containing 1): enables, IBA
- sele (selectin E): enables, IBA

Further genes annotated to more specific terms (2):
- aep1 (aerolysin-like protein)
- grifin (galectin-related inter-fiber protein)
